# ursodeoxycholate 7-beta-dehydrogenase (NAD+) activity

Organism: Bos taurus
Source: Gene Ontology annotations
Aspect: molecular function
Evidence codes: IEA electronic annotation; ISS sequence or structural similarity

Catalysis of the reaction: NAD+ + ursodeoxycholate = 7-oxolithocholate + H+ + NADH.

Genes annotated directly (1):
- HSD17B10 (hydroxysteroid 17-beta dehydrogenase 10): enables, IEA; ISS

Identifier: GO:0106283
Parent terms: is a steroid dehydrogenase activity, acting on the CH-OH group of donors, NAD or NADP as acceptor
